myrcene synthase activity
Arabidopsis thaliana, Gene Ontology annotations

Catalysis of the reaction: geranyl diphosphate = diphosphate + myrcene.

Identifier: GO:0050551
Synonyms: geranyl-diphosphate diphosphate-lyase (myrcene-forming) activity
Parent terms: is a terpene synthase activity
Aspect: molecular function
Evidence codes: IDA direct assay; IEA electronic annotation

Genes annotated directly (4):
- TPS10: enables, IDA PMID:10700382; IEA
- TPS-CIN (terpene synthase-like sequence-1,8-cineole): enables, IDA PMID:15299125
- TPS03 (terpene synthase 03): enables, IDA PMID:20463089
- AT3G25810 (Terpenoid cyclases/Protein prenyltransferases superfamily protein): enables, IDA PMID:12566586; IEA
